Organism: Arabidopsis thaliana
Source: Gene Ontology annotations
Aspect: biological process
Evidence codes: IBA biological aspect of ancestor; IEA electronic annotation; IMP mutant phenotype

Genes annotated directly (16):
- ETG1 (E2F target protein 1 (ETG1)): acts upstream of or within, IMP PMID:20090939
- SYN3 (Rad21/Rec8-like family protein): involved in, IEA; IBA
- SYN2 (Rad21/Rec8-like family protein): involved in, IEA; IBA
- SMC6A (structural maintenance of chromosomes 6A): acts upstream of or within, IMP PMID:19737979 | involved in, IEA
- TTN8 (Structural maintenance of chromosomes (SMC) family protein): acts upstream of or within, IMP PMID:19533160 | involved in, IEA; IBA
- EMB2773 (PHD finger family protein): acts upstream of or within, IMP PMID:19533160
- CTF18 (P-loop containing nucleoside triphosphate hydrolases superfamily protein): acts upstream of or within, IMP PMID:20090939 | involved in, IBA
- SYN4: acts upstream of or within, IMP PMID:19533160 | involved in, IEA; IBA
- MIM (P-loop containing nucleoside triphosphate hydrolases superfamily protein): acts upstream of or within, IMP PMID:19737979 | involved in, IEA
- SCC3 (sister-chromatid cohesion protein 3): involved in, IBA; IEA
- SYN1 (Rad21/Rec8-like family protein): acts upstream of or within, IMP PMID:10072401; IMP PMID:19533160 | involved in, IEA
- AT4G05360 (Zinc knuckle (CCHC-type) family protein): involved in, IEA; IBA
- AT4G15890 (binding protein): involved in, IMP PMID:23929493
- TTN7 (Structural maintenance of chromosomes (SMC) family protein): acts upstream of or within, IMP PMID:19533160 | involved in, IEA
- CTF7 (protein CTF7): acts upstream of or within, IMP PMID:20671110
- SMC5 (structural maintenance of chromosomes 5): acts upstream of or within, IMP PMID:19737979

Further genes annotated to more specific terms (32):
AT3G10440, AT5G12360, AT1G13460, AT3G56250, AT1G11060, AT2G20635, SWI1, AT1G61030, AT3G54930, AT1G15940, AT5G47690, AT5G04320, ATB' BETA, AT5G10950, AT3G21650, AT5G25510, AT5G51340, AT5G05510, AT1G79890, BUBR1, ATB' ALPHA, AT4G31880, AT5G52220, AT1G72030, AT5G23610,
AT3G26020, ATB' DELTA, ATB' GAMMA, AT1G77600, AT3G44960, AT2G44580, AT1G80810

GO term: sister chromatid cohesion
The cell cycle process in which the sister chromatids of a replicated chromosome become tethered to each other.
Identifier: GO:0007062
Synonyms: cohesion-mediated DNA tethering
Parent terms: is a cell cycle process; is a chromosome organization
Child terms with annotated genes: mitotic sister chromatid cohesion (16); establishment of sister chromatid cohesion (3); maintenance of sister chromatid cohesion (6); meiotic sister chromatid cohesion (24); centromeric sister chromatid cohesion (6)
